Organism: Homo sapiens
Source: DSigDB
Evidence: approved drug, ChEMBL activity

Targets (1):
- CYP2D6 (cytochrome P450 family 2 subfamily D member 6 (gene/pseudogene)): Potency 63.1 nM; AC50 63.1 nM

Compound: 4-aminopyridine
